Phenotype: muscle cell of abdominal 5 ventral longitudinal muscle 4
Species: Drosophila melanogaster
Database: FlyBase phenotype annotations (phenotypic class, or the anatomical structure affected)
Description: Any muscle cell (FBbt:00005074) that is part of some abdominal 5 ventral longitudinal muscle 4 (FBbt:00058658).
Identifier: FBbt:00000850
Synonyms: A5 VL4 cell
Parent terms: is a muscle cell of A1-7 ventral longitudinal muscle 4; is a abdominal 5 ventral longitudinal muscle cell; part of abdominal 5 ventral longitudinal muscle 4

Genes whose perturbation gives this phenotype (4):
- rho (rhomboid): rho<5> PMID:8426233
- numb (numb): numb<1> PMID:8426233
- Tig (Tiggrin): Tig<x> PMID:9521906
- Fas3 (Fasciclin 3): Fas3<Mhc.PC> PMID:9374410; Fas3<E25> PMID:9374410
